# immunoglobulin alpha deficiency

Organism: Rattus norvegicus
Source: Rat Genome Database disease ontology annotations
Evidence codes: ISO sequence orthology

A B cell deficiency that is an autosomal recessive disorder that has material basis in mutation in the IgA (CD79 alpha) antigen receptor.

Genes annotated directly (8):
- Ahi1 (Abelson helper integration site 1): ISO from CTD PMID:27723758
- Clec16a (C-type lectin domain containing 16A): ISO from CTD PMID:20694011
- Ctla4 (cytotoxic T-lymphocyte-associated protein 4): susceptibility, ISO PMID:19020530
- Icos (inducible T-cell co-stimulator): susceptibility, ISO PMID:19020530
- Ifih1 (interferon induced with helicase C domain 1): ISO from CTD PMID:20694011
- Lrba (LPS responsive beige-like anchor protein): ISO from ClinVar PMID:25741868
- Pvt1 (Pvt1 oncogene): ISO from CTD PMID:27723758
- RT1-Bb (RT1 class II, locus Bb): ISO PMID:10931389; ISO PMID:22291608

Further genes annotated to more specific terms (1):
- Tnfrsf13b (TNF receptor superfamily member 13B)

Identifier: DOID:0060025
Synonyms: gamma-A-globulin deficiency; IgA deficiencies; IgA deficiency
Parent terms: is a autosomal recessive disease; is a dysgammaglobulinemia; is a B cell deficiency
Child terms with annotated genes: selective IgA deficiency disease (1); Immunoglobulin A Deficiency 2 (1)
